Organism: Mus musculus
Source: Gene Ontology annotations
Aspect: biological process
Evidence codes: IEA electronic annotation; IGI genetic interaction; IMP mutant phenotype

Genes annotated directly (8):
- Chrm1 (cholinergic receptor, muscarinic 1, CNS): involved in, IEA
- Slc4a9 (solute carrier family 4, sodium bicarbonate cotransporter, member 9): involved in, IMP PMID:25745107
- Trpc1 (transient receptor potential cation channel, subfamily C, member 1): acts upstream of or within, IMP PMID:17956991
- Kcnma1 (potassium large conductance calcium-activated channel, subfamily M, alpha member 1): acts upstream of or within, IGI with Kcnn4 PMID:16873365
- Aqp5 (aquaporin 5): acts upstream of or within, IMP PMID:10400615; IMP PMID:10795927; IMP PMID:15647389
- Nkx2-3 (NK2 homeobox 3): acts upstream of or within, IMP PMID:38311164
- Kcnn4 (potassium intermediate/small conductance calcium-activated channel, subfamily N, member 4): acts upstream of or within, IGI with Kcnma1 PMID:16873365
- Chrm3 (cholinergic receptor, muscarinic 3, cardiac): acts upstream of or within, IMP PMID:10944224 | involved in, IEA

GO term: saliva secretion
The regulated release of saliva from the salivary glands. In man, the saliva is a turbid and slightly viscous fluid, generally of an alkaline reaction, and is secreted by the parotid, submaxillary, and sublingual glands. In the mouth the saliva is mixed with the secretion from the buccal glands. In man and many animals, saliva is an important digestive fluid on account of the presence of the peculiar enzyme, ptyalin.
Identifier: GO:0046541
Synonyms: salivation
Parent terms: is a body fluid secretion; is a digestive system process; is a secretion by tissue
